Organism: Mus musculus
Source: TransmiR v3, ChIP-seq

Level 1: binding at a predicted promoter (282):
mmu-mir-12186, mmu-mir-669h, mmu-mir-721, mmu-mir-695, mmu-mir-760, mmu-mir-12198, mmu-mir-297a-2, mmu-mir-5112, mmu-mir-212, mmu-mir-8099-1, mmu-mir-12191, mmu-mir-1953, mmu-mir-1956, mmu-mir-7216, mmu-mir-23a, mmu-mir-8107, mmu-mir-12202, mmu-mir-330, mmu-mir-669d, mmu-mir-7076, mmu-mir-669a-5, mmu-mir-297a-4, mmu-mir-466b-3, mmu-mir-1941, mmu-mir-7067,
mmu-mir-3074-2, mmu-mir-467b, mmu-mir-669a-9, mmu-mir-7119, mmu-mir-1942, mmu-mir-7023, mmu-mir-3971, mmu-mir-139, mmu-mir-503, mmu-mir-16-1, mmu-mir-7085, mmu-mir-486a, mmu-mir-504, mmu-mir-6236, mmu-mir-20a, mmu-mir-7017, mmu-mir-12197, mmu-mir-706, mmu-mir-28a, mmu-mir-669k, mmu-mir-466b-4, mmu-mir-1927, mmu-mir-449a, mmu-mir-467a-7, mmu-mir-7681,
mmu-mir-26b, mmu-mir-342, mmu-mir-673, mmu-mir-669a-8, mmu-mir-466b-8, mmu-mir-467d, mmu-mir-669a-2, mmu-mir-8109, mmu-mir-7086, mmu-mir-3108, mmu-mir-22, mmu-mir-7678, mmu-mir-466o, mmu-mir-669d-2, mmu-mir-669a-1, mmu-mir-6405, mmu-mir-684-2, mmu-mir-669p-2, mmu-mir-7676-2, mmu-mir-692-3, mmu-mir-466d, mmu-mir-7118, mmu-mir-467e, mmu-mir-6927, mmu-mir-466f-1,
mmu-mir-6991, mmu-mir-8120, mmu-mir-1946b, mmu-mir-879, mmu-mir-7040, mmu-mir-9-2, mmu-mir-669a-4, mmu-mir-190b, mmu-mir-7655, mmu-mir-12180, mmu-mir-6977, mmu-mir-483, mmu-mir-664, mmu-mir-9718, mmu-mir-691, mmu-mir-196a-1, mmu-mir-669i, mmu-mir-669m-1, mmu-mir-1902, mmu-mir-674, mmu-mir-7658, mmu-mir-200c, mmu-mir-101c, mmu-mir-688, mmu-mir-6919,
mmu-mir-449b, mmu-mir-6896, mmu-mir-466b-5, mmu-mir-297c, mmu-mir-8119, mmu-mir-702, mmu-mir-466b-2, mmu-mir-106b, mmu-mir-5129, mmu-mir-680-1, mmu-mir-669a-10, mmu-mir-1962, mmu-mir-7016, mmu-mir-7673, mmu-mir-669j, mmu-mir-1945, mmu-mir-466g, mmu-mir-145a, mmu-mir-17, mmu-let-7k, mmu-mir-3968, mmu-mir-8113, mmu-mir-143, mmu-mir-338, mmu-mir-3088,
mmu-mir-6953, mmu-mir-466e, mmu-mir-669a-11, mmu-mir-3075, mmu-mir-467a-8, mmu-mir-5617, mmu-mir-7084, mmu-mir-6398, mmu-mir-467a-1, mmu-mir-701, mmu-mir-7b, mmu-mir-466b-7, mmu-mir-12193, mmu-mir-669g, mmu-mir-18a, mmu-mir-8096, mmu-mir-497b, mmu-mir-669a-6, mmu-mir-8111, mmu-mir-6376, mmu-mir-6903, mmu-mir-203, mmu-mir-466b-1, mmu-mir-466c-3, mmu-mir-141,
mmu-mir-7041, mmu-mir-466b-6, mmu-mir-669m-2, mmu-mir-6409, mmu-mir-1943, mmu-mir-219a-1, mmu-mir-3065, mmu-mir-93, mmu-mir-7671, mmu-mir-12187, mmu-mir-466c-2, mmu-mir-132, mmu-mir-1199, mmu-mir-351, mmu-mir-103-1, mmu-mir-5620, mmu-mir-19a, mmu-mir-449c, mmu-mir-101a, mmu-mir-1191a, mmu-mir-467a-2, mmu-mir-670, mmu-mir-718, mmu-mir-467c, mmu-mir-669b,
mmu-mir-466l, mmu-mir-598, mmu-mir-1932, mmu-mir-19b-1, mmu-mir-467a-5, mmu-mir-187, mmu-mir-6947, mmu-mir-669p-1, mmu-mir-669c, mmu-mir-5135, mmu-mir-146b, mmu-mir-6357, mmu-mir-146a, mmu-mir-6361, mmu-mir-6957, mmu-mir-466c-1, mmu-mir-466h, mmu-mir-3547, mmu-mir-219a-2, mmu-mir-762, mmu-mir-467a-4, mmu-mir-6367, mmu-mir-669l, mmu-mir-3057, mmu-mir-669e,
mmu-mir-5103, mmu-mir-3083b, mmu-mir-12185, mmu-mir-5615-2, mmu-mir-7091, mmu-mir-466n, mmu-mir-466m, mmu-mir-5615-1, mmu-mir-767, mmu-mir-297b, mmu-mir-466f-2, mmu-mir-12205, mmu-mir-107, mmu-mir-466a, mmu-mir-3102, mmu-mir-24-2, mmu-mir-467a-9, mmu-mir-8099-2, mmu-mir-5104b, mmu-mir-12201, mmu-mir-669a-7, mmu-mir-1970c, mmu-mir-12192, mmu-mir-15a, mmu-mir-5627,
mmu-mir-7045, mmu-mir-129-2, mmu-mir-466f-3, mmu-mir-7656, mmu-mir-669a-12, mmu-mir-6939, mmu-mir-1970b, mmu-mir-5132, mmu-mir-467a-10, mmu-mir-7012, mmu-mir-25, mmu-mir-466p, mmu-mir-3086, mmu-mir-8091, mmu-mir-1231, mmu-mir-1907, mmu-mir-6924, mmu-mir-297a-3, mmu-mir-7235, mmu-mir-713, mmu-mir-7223, mmu-mir-92a-1, mmu-mir-5136, mmu-mir-6388, mmu-mir-3473c,
mmu-mir-196a-2, mmu-mir-6546, mmu-mir-6386, mmu-mir-6973b, mmu-mir-1900, mmu-mir-7653, mmu-mir-322, mmu-mir-12188, mmu-mir-7233, mmu-mir-6995, mmu-mir-3081, mmu-mir-3100, mmu-mir-12196, mmu-mir-12206, mmu-mir-669f, mmu-mir-467a-3, mmu-mir-12190, mmu-mir-7654, mmu-mir-669o, mmu-mir-138-2, mmu-mir-1934, mmu-mir-27a, mmu-mir-467g, mmu-mir-8105, mmu-mir-467a-6,
mmu-mir-105, mmu-mir-669a-3, mmu-mir-129-1, mmu-mir-7088, mmu-mir-5625, mmu-mir-6906, mmu-mir-7240

Level 2: binding at a promoter supported by high-throughput data (333):
mmu-mir-5130, mmu-mir-1191b, mmu-mir-6999, mmu-mir-6928, mmu-mir-7649, mmu-mir-6958, mmu-mir-3076, mmu-mir-7224, mmu-mir-29b-1, mmu-mir-1892, mmu-mir-101b, mmu-mir-8114, mmu-mir-6979, mmu-mir-6905, mmu-mir-7033, mmu-mir-5619, mmu-mir-7079, mmu-mir-3058, mmu-mir-7008, mmu-mir-7082, mmu-mir-152, mmu-mir-8097, mmu-mir-6965, mmu-mir-7002, mmu-mir-532,
mmu-mir-6345, mmu-mir-6971, mmu-mir-219b, mmu-mir-423, mmu-mir-8095, mmu-mir-6541, mmu-mir-1948, mmu-mir-7052, mmu-mir-7019, mmu-mir-6987, mmu-mir-7115, mmu-mir-7661, mmu-mir-5128, mmu-mir-6984, mmu-mir-6993, mmu-mir-6908, mmu-mir-1967, mmu-mir-7031, mmu-mir-697, mmu-mir-6945, mmu-mir-378a, mmu-mir-6968, mmu-mir-491, mmu-mir-331, mmu-mir-7000,
mmu-mir-6937, mmu-mir-3474, mmu-mir-1950, mmu-mir-7665, mmu-mir-3087, mmu-mir-6942, mmu-mir-191, mmu-mir-3064, mmu-mir-6960, mmu-mir-6983, mmu-mir-130b, mmu-mir-6975, mmu-mir-6931, mmu-mir-7664, mmu-mir-719, mmu-mir-186, mmu-mir-6538, mmu-mir-6935, mmu-mir-193a, mmu-mir-7687, mmu-mir-7081, mmu-mir-29c, mmu-mir-6913, mmu-mir-5100, mmu-mir-6897,
mmu-mir-3077, mmu-mir-6399, mmu-mir-3535, mmu-mir-5616, mmu-mir-1933, mmu-mir-5121, mmu-mir-1960, mmu-mir-1938, mmu-mir-7065, mmu-mir-5098, mmu-mir-6915, mmu-mir-7672, mmu-mir-7003, mmu-mir-877, mmu-mir-7650, mmu-mir-7219, mmu-let-7d, mmu-mir-3066, mmu-mir-1843a, mmu-mir-7053, mmu-mir-15b, mmu-mir-7651, mmu-mir-1192, mmu-mir-6359, mmu-mir-6335,
mmu-mir-6970, mmu-mir-3618, mmu-mir-181b-1, mmu-mir-30d, mmu-mir-5134, mmu-mir-7061, mmu-mir-709, mmu-mir-21a, mmu-mir-7578, mmu-let-7a-1, mmu-mir-8118, mmu-mir-7083, mmu-mir-6976, mmu-mir-6966, mmu-mir-6901, mmu-mir-7677, mmu-mir-1964, mmu-mir-3084-2, mmu-mir-1839, mmu-mir-425, mmu-mir-7038, mmu-mir-6974, mmu-mir-128-2, mmu-mir-7032, mmu-mir-5046,
mmu-mir-324, mmu-mir-343, mmu-mir-7227, mmu-mir-3094, mmu-mir-7670, mmu-mir-155, mmu-mir-5618, mmu-mir-3098, mmu-mir-7074, mmu-mir-3473g, mmu-mir-301a, mmu-mir-7069, mmu-let-7f-1, mmu-mir-6996, mmu-mir-3082, mmu-mir-7674, mmu-mir-1249, mmu-mir-3473f, mmu-mir-692-1, mmu-mir-5122, mmu-mir-6955, mmu-mir-7237, mmu-mir-7659, mmu-mir-6922, mmu-mir-5624,
mmu-mir-6964, mmu-mir-7036b, mmu-mir-7075, mmu-mir-6990, mmu-mir-6986, mmu-mir-1894, mmu-mir-7231, mmu-mir-7026, mmu-mir-6907, mmu-mir-7212, mmu-mir-7238, mmu-mir-705, mmu-mir-8093, mmu-mir-207, mmu-mir-707, mmu-mir-500, mmu-mir-1955, mmu-mir-6930, mmu-mir-693, mmu-mir-7064, mmu-mir-147, mmu-mir-7063, mmu-mir-6916, mmu-mir-3569, mmu-mir-6898,
mmu-mir-6921, mmu-mir-29b-2, mmu-mir-6946, mmu-mir-6371, mmu-mir-26a-2, mmu-mir-501, mmu-mir-32, mmu-mir-3112, mmu-let-7g, mmu-mir-6997, mmu-mir-181a-1, mmu-mir-6392, mmu-mir-6925, mmu-mir-7022, mmu-mir-7652, mmu-mir-7009, mmu-mir-6769b, mmu-mir-7030, mmu-let-7i, mmu-mir-6967-1, mmu-mir-704, mmu-mir-7682, mmu-mir-1898, mmu-mir-6951, mmu-mir-1931,
mmu-mir-7024, mmu-mir-5133, mmu-mir-3068, mmu-mir-1198, mmu-mir-7054, mmu-mir-3473e, mmu-mir-204, mmu-mir-744, mmu-mir-7001, mmu-mir-1982, mmu-mir-8092, mmu-mir-681, mmu-mir-7013, mmu-mir-8112, mmu-mir-5120, mmu-mir-340, mmu-mir-3101, mmu-mir-6374, mmu-mir-6407, mmu-mir-7116, mmu-mir-7675, mmu-mir-6962, mmu-mir-6926, mmu-mir-6241, mmu-mir-8094,
mmu-mir-3061, mmu-mir-7046, mmu-mir-7078, mmu-mir-874, mmu-mir-6967-2, mmu-mir-1958, mmu-mir-6982, mmu-mir-7018, mmu-mir-1893, mmu-mir-7049, mmu-mir-326, mmu-mir-6900, mmu-mir-872, mmu-mir-6988, mmu-mir-16-2, mmu-mir-8100, mmu-mir-1291, mmu-mir-568, mmu-mir-3104, mmu-mir-1843b, mmu-mir-6949, mmu-mir-7039, mmu-mir-1306, mmu-mir-7683, mmu-mir-1929,
mmu-mir-3091, mmu-mir-6911, mmu-mir-30c-1, mmu-mir-103-2, mmu-mir-1190, mmu-mir-1895, mmu-mir-546, mmu-mir-7037, mmu-mir-1949, mmu-mir-7073, mmu-mir-6418, mmu-mir-3097, mmu-mir-6952, mmu-mir-6902, mmu-mir-185, mmu-mir-5106, mmu-mir-6910, mmu-mir-345, mmu-mir-7669, mmu-mir-320, mmu-mir-7029, mmu-mir-700, mmu-mir-3084-1, mmu-mir-6989, mmu-mir-5114,
mmu-mir-6920, mmu-mir-6904, mmu-mir-6948, mmu-mir-5107, mmu-mir-6998, mmu-mir-8106, mmu-mir-301b, mmu-mir-362, mmu-mir-5125, mmu-mir-8108, mmu-mir-5123, mmu-mir-8098, mmu-mir-7663, mmu-mir-350, mmu-mir-339, mmu-mir-3572, mmu-mir-8102, mmu-mir-7015, mmu-mir-30e, mmu-mir-151, mmu-mir-7090, mmu-mir-5101, mmu-mir-7077, mmu-mir-148b, mmu-mir-8101,
mmu-mir-7058, mmu-mir-7647, mmu-mir-188, mmu-mir-5131, mmu-mir-7068, mmu-mir-1957a, mmu-mir-29a, mmu-mir-7034, mmu-mir-7021, mmu-mir-671, mmu-mir-5113, mmu-mir-1930, mmu-mir-7117, mmu-mir-7220, mmu-mir-6917, mmu-mir-33, mmu-mir-7648, mmu-mir-6959, mmu-mir-687, mmu-mir-3069, mmu-mir-6954, mmu-mir-7089, mmu-mir-6516, mmu-mir-7042, mmu-mir-574,
mmu-mir-5623, mmu-mir-1947, mmu-mir-7087, mmu-mir-6912, mmu-mir-6403, mmu-mir-7a-1, mmu-mir-6914, mmu-mir-6387

Transcription factor: Irf4 (interferon regulatory factor 4)
